Phenotype: L-methionine metabolic process
Species: Danio rerio
Database: ZFIN single-gene phenotypes, by affected structure or process
Description: The chemical reactions and pathways involving L-methionine (2-amino-4-(methylthio)butanoic acid), a sulfur-containing, essential amino acid found in peptide linkage in proteins.
Identifier: GO:0006555
Synonyms: methionine metabolism
Parent terms: is a sulfur amino acid metabolic process; is a proteinogenic amino acid metabolic process
Aspect: biological process

Genes whose perturbation gives this phenotype (2):
- cnr1 (cannabinoid receptor 1): (process quality) cnr1<zf679/zf679> (TU) ZDB-PUB-160218-3
- cnr2 (cannabinoid receptor 2): (process quality) cnr2<zf680/zf680> (TU) ZDB-PUB-160218-3
